Gene class: Spleen - T-cells (cell type enriched in tissue)
Species: Homo sapiens
Database: Human Protein Atlas

Genes (127):
- BCL11B (BCL11 transcription factor B)
- BICDL1 (BICD family like cargo adaptor 1)
- CCL5 (C-C motif chemokine ligand 5)
- CCR5 (C-C motif chemokine receptor 5)
- CD2 (CD2 molecule)
- CD3D (CD3 delta subunit of T-cell receptor complex)
- CD3E (CD3 epsilon subunit of T-cell receptor complex)
- CD3G (CD3 gamma subunit of T-cell receptor complex)
- CD40LG (CD40 ligand)
- CD5 (CD5 molecule)
- CD6 (CD6 molecule)
- CD8B (CD8 subunit beta)
- CRTAM (cytotoxic and regulatory T cell molecule)
- DEF6 (DEF6 guanine nucleotide exchange factor)
- FAM241B (family with sequence similarity 241 member B)
- FASLG (Fas ligand)
- FLT3LG (fms related receptor tyrosine kinase 3 ligand)
- GCSAM (germinal center associated signaling and motility)
- GOLGA7B (golgin A7 family member B)
- GPR68 (G protein-coupled receptor 68)
- GRAP2 (GRB2 related adaptor protein 2)
- GZMA (granzyme A)
- GZMH (granzyme H)
- GZMK (granzyme K)
- GZMM (granzyme M)
- HCST (hematopoietic cell signal transducer)
- IDO1 (indoleamine 2,3-dioxygenase 1)
- IDO2 (indoleamine 2,3-dioxygenase 2)
- IGFLR1 (IGF like family receptor 1)
- IL27RA (interleukin 27 receptor subunit alpha)
- IL2RG (interleukin 2 receptor subunit gamma)
- IL4I1 (interleukin 4 induced 1)
- ITGAL (integrin subunit alpha L)
- KLRG1 (killer cell lectin like receptor G1)
- LAMP3 (lysosome associated membrane protein 3)
- LAT (linker for activation of T cells)
- LCK (LCK proto-oncogene, Src family tyrosine kinase)
- LEF1 (lymphoid enhancer binding factor 1)
- MYO1G (myosin IG)
- NELL2 (neural EGFL like 2)
- NHERF1 (NHERF family PDZ scaffold protein 1)
- PLAAT4 (phospholipase A and acyltransferase 4)
- PLEKHF1 (pleckstrin homology and FYVE domain containing 1)
- PRKCQ (protein kinase C theta)
- PTPN7 (protein tyrosine phosphatase non-receptor type 7)
- RNF157 (ring finger protein 157)
- SH2D1A (SH2 domain containing 1A)
- SH3BP1 (SH3 domain binding protein 1)
- SIRPG (signal regulatory protein gamma)
- SKAP1 (src kinase associated phosphoprotein 1)
- SLAMF1 (signaling lymphocytic activation molecule family member 1)
- SNX20 (sorting nexin 20)
- SPN (sialophorin)
- STK10 (serine/threonine kinase 10)
- SUSD4 (sushi domain containing 4)
- THEMIS (thymocyte selection associated)
- TIFAB (TIFA inhibitor)
- TMPRSS6 (transmembrane serine protease 6)
- TRABD2A (TraB domain containing 2A)
- TRAC (T cell receptor alpha constant)
- TRAV12-1 (T cell receptor alpha variable 12-1)
- TRAV12-2 (T cell receptor alpha variable 12-2)
- TRAV12-3 (T cell receptor alpha variable 12-3)
- TRAV13-1 (T cell receptor alpha variable 13-1)
- TRAV13-2 (T cell receptor alpha variable 13-2)
- TRAV16 (T cell receptor alpha variable 16)
- TRAV17 (T cell receptor alpha variable 17)
- TRAV19 (T cell receptor alpha variable 19)
- TRAV20 (T cell receptor alpha variable 20)
- TRAV21 (T cell receptor alpha variable 21)
- TRAV23DV6 (T cell receptor alpha variable 23/delta variable 6)
- TRAV25 (T cell receptor alpha variable 25)
- TRAV26-1 (T cell receptor alpha variable 26-1)
- TRAV27 (T cell receptor alpha variable 27)
- TRAV29DV5 (T cell receptor alpha variable 29/delta variable 5)
- TRAV3 (T cell receptor alpha variable 3)
- TRAV38-2DV8 (T cell receptor alpha variable 38-2/delta variable 8)
- TRAV4 (T cell receptor alpha variable 4)
- TRAV41 (T cell receptor alpha variable 41)
- TRAV5 (T cell receptor alpha variable 5)
- TRAV8-2 (T cell receptor alpha variable 8-2)
- TRAV8-3 (T cell receptor alpha variable 8-3)
- TRAV8-4 (T cell receptor alpha variable 8-4)
- TRAV8-6 (T cell receptor alpha variable 8-6)
- TRAV9-2 (T cell receptor alpha variable 9-2)
- TRBC1 (T cell receptor beta constant 1)
- TRBC2 (T cell receptor beta constant 2)
- TRBJ1-1 (T cell receptor beta joining 1-1)
- TRBJ1-2 (T cell receptor beta joining 1-2)
- TRBJ1-5 (T cell receptor beta joining 1-5)
- TRBJ2-1 (T cell receptor beta joining 2-1)
- TRBJ2-2 (T cell receptor beta joining 2-2)
- TRBJ2-3 (T cell receptor beta joining 2-3)
- TRBJ2-5 (T cell receptor beta joining 2-5)
- TRBJ2-7 (T cell receptor beta joining 2-7)
- TRBV10-3 (T cell receptor beta variable 10-3)
- TRBV12-3 (T cell receptor beta variable 12-3)
- TRBV12-4 (T cell receptor beta variable 12-4)
- TRBV15 (T cell receptor beta variable 15)
- TRBV18 (T cell receptor beta variable 18)
- TRBV19 (T cell receptor beta variable 19)
- TRBV2 (T cell receptor beta variable 2)
- TRBV20-1 (T cell receptor beta variable 20-1)
- TRBV27 (T cell receptor beta variable 27)
- TRBV29-1 (T cell receptor beta variable 29-1)
- TRBV3-1 (T cell receptor beta variable 3-1)
- TRBV4-2 (T cell receptor beta variable 4-2)
- TRBV5-1 (T cell receptor beta variable 5-1)
- TRBV5-4 (T cell receptor beta variable 5-4)
- TRBV5-6 (T cell receptor beta variable 5-6)
- TRBV6-1 (T cell receptor beta variable 6-1)
- TRBV6-3 (T cell receptor beta variable 6-3)
- TRBV6-5 (T cell receptor beta variable 6-5)
- TRBV6-6 (T cell receptor beta variable 6-6)
- TRBV7-2 (T cell receptor beta variable 7-2)
- TRBV7-3 (T cell receptor beta variable 7-3)
- TRBV7-6 (T cell receptor beta variable 7-6)
- TRBV7-9 (T cell receptor beta variable 7-9)
- TRBV9 (T cell receptor beta variable 9)
- TRDV1 (T cell receptor delta variable 1)
- TRGC2 (T cell receptor gamma constant 2)
- TTC22 (tetratricopeptide repeat domain 22)
- TTC39C (tetratricopeptide repeat domain 39C)
- UBASH3A (ubiquitin associated and SH3 domain containing A)
- XCL1 (X-C motif chemokine ligand 1)
- XCL2 (X-C motif chemokine ligand 2)
- ZAP70 (zeta chain of T cell receptor associated protein kinase 70)
